Organism: Mus musculus
Source: TFLink, small- and large-scale evidence (part 1 of 2)

Targets (4696):
1110004F10Rik 1700013H16Rik 1700020L13Rik 2010109A12Rik 2310057M21Rik 2310061I04Rik 2410002F23Rik 2610008E11Rik 2610318N02Rik 2810408A11Rik 3110001I22Rik 3110070M22Rik 4930404H24Rik 4930447C04Rik 4930519P11Rik 4930524J08Rik 4930558K02Rik 4933406P04Rik 4933427D06Rik 4933427D14Rik 4933430I17Rik 5730507C01Rik 5730522E02Rik 6430548M08Rik 6820408C15Rik
8030474K03Rik 9030624G23Rik 9230109A22Rik A730071L15Rik A930002H24Rik AA474408 Aaas Aagab Aak1 Aar2 Aarsd1 Aasdhppt Aatf Abca17 Abca2 Abca3 Abca5 Abcb7 Abcd1 Abcf1 Abhd10 Abhd12 Abhd13 Abhd17b Abhd17c
Abhd18 Abhd5 Abhd8 Abi2 Abitram Ablim3 Abr Abraxas1 Abraxas2 Abt1 Acaca Acad10 Acad8 Acadsb Acap2 Acap3 Acat2 Acbd3 Acbd4 Acbd6 Acd Ache Acin1 Ackr4 Acot13
Acot7 Acot8 Acox1 Acp1 Acp7 Acsf3 Acsl3 Acsl4 Actb Actg1 Actl6a Actn4 Actr10 Actr1a Actr3 Actr5 Acvr2b Adad1 Adam10 Adam17 Adam26b Adam9 Adamts10 Adamts9 Adarb1
Adat3 Adck2 Adcy7 Adcy8 Adcy9 Add1 Adgrb3 Adgre5 Adh1 Adh5 Adipor1 Adk Adnp Ado Adora1 Adprs Adrm1 Adsl Adss2 Aebp2 Afdn Aff1 Aff4 Afg1l Afg2a
Afg3l2 Afmid Agap1 Agap3 Agbl3 Agbl4 Agfg1 Agk Ago2 Agpat5 Agps Agtpbp1 Ahctf1 Ahcyl1 Ahcyl2 Ahdc1 Aida Aifm1 Aig1 Aimp1 Aimp2 Aip Aire Ak4 Ak6
Ak9 Akain1 Akap1 Akap10 Akap11 Akap13 Akap8l Akip1 Akirin2 Akt3 Alad Alcam Aldh16a1 Aldh1l1 Aldh7a1 Alg1 Alg10 Alg12 Alg5 Alg6 Alg9 Alkbh2 Alkbh3 Alkbh5 Alms1
Alpl Alppl2 Ambn Ambra1 Amfr Amigo1 Amigo2 Amn1 Ampd2 Amz2 Anapc1 Anapc10 Anapc13 Anapc15 Anapc16 Anapc2 Anapc5 Angel1 Angel2 Ank Ankhd1 Ankle2 Ankrd13d Ankrd17 Ankrd24
Ankrd28 Ankrd29 Ankrd34b Ankrd37 Ankrd39 Ankrd40 Ankrd45 Ankrd48 Anks1 Ankzf1 Anln Anp32a Anp32b Anp32e Anxa11 Ap1ar Ap1g1 Ap1m1 Ap1s1 Ap1s2 Ap2b1 Ap3b1 Ap3d1 Ap3m1 Ap3s2
Ap4m1 Ap4s1 Ap5m1 Ap5z1 Apaf1 Apba1 Apbb1 Apbb2 Apbb3 Apc Apcdd1 Aph1b Aph1c Api5 Apip Apmap Apobec3 Apoo App Appl1 Aqp11 Aqp9 Aqr Arap2 Arcn1
Arel1 Arf2 Arf3 Arf4 Arf6 Arfgap1 Arfgap2 Arfgap3 Arfgef1 Arfgef2 Arfip2 Arfrp1 Arglu1 Arhgap1 Arhgap11a Arhgap12 Arhgap17 Arhgap22 Arhgap26 Arhgap27 Arhgap28 Arhgap29 Arhgap33 Arhgap35 Arhgap39
Arhgdia Arhgdig Arhgef10l Arhgef11 Arhgef12 Arhgef17 Arhgef7 Arid1a Arid1b Arid2 Arid3b Arid4b Arih2 Ark2n Arl1 Arl15 Arl16 Arl4a Arl5b Arl6 Arl6ip6 Armc1 Armc6 Armc8 Armh3
Arnt Arpc1a Arpc5l Arpp19 Arrdc2 Arsg Arv1 Asap1 Asb1 Asb6 Asb8 Ascc1 Ascl4 Asf1a Asf1b Ash1l Ash2l Asns Aspa Aste1 Asxl2 Atad1 Atad2 Atad2b Atad3a
Atad5 Ate1 Atf1 Atf5 Atf6 Atf6b Atf7 Atf7ip2 Atg10 Atg12 Atg13 Atg16l1 Atg3 Atg4b Atg4c Atg9a Atl1 Atl3 Atm Atn1 Atp11b Atp11c Atp13a3 Atp1b2 Atp1b3
Atp2a2 Atp2b1 Atp5f1b Atp5f1c Atp5if1 Atp5mc2 Atp5mc3 Atp5mj Atp5pd Atp5pf Atp5po Atp6v0b Atp6v0c Atp6v0d1 Atp6v1b2 Atp6v1c1 Atp6v1d Atp6v1g2 Atp6v1h Atp8b2 Atp9b Atpaf1 Atpaf2 Atr Atraid
Atrn Atrx Atxn10 Atxn2 Atxn2l Atxn7l1 Atxn7l2 Atxn7l3b AU040320 Auh Aunip Aup1 Aurkaip1 Auts2 AW554918 Axin1 Axl AY074887 Azi2 Azin1 B230104I21Rik B3galnt2 B3gat3 B4galt1 B4galt2
B4galt5 B9d1 Bacc1 Bach1 Bach2 Bad Bag1 Bag2 Bag4 Bag5 Bag6 Bahd1 Baiap2 Bambi Banf1 Banp Bap1 Bard1 Barhl1 Barhl2 Baz1a Baz1b Baz2a Bbof1 Bbs2
Bbs5 Bbs7 Bbs9 BC034090 BC049762 Bcap29 Bcap31 Bcar3 Bcat1 Bccip Bckdha Bcl2 Bcl2l1 Bcl7c Bcl9 Bclaf1 Bclaf3 Bcorl1 Bcs1l Bfar Bhlhb9 Bicc1 Bicd1 Bicdl1 Bid
Bin2 Birc2 Birc5 Birc6 Bivm Blmh Bltp3a Blvra Bmi1 Bmp2k Bmpr1a Bmpr1b Bmpr2 Bms1 Bnc2 Bnip3 Bod1l Boll Bop1 Borcs7 Bpifa2 Bpifb9b Bpnt1 Bpnt2 Bptf
Braf Brap Brca1 Brca2 Brcc3 Brd10 Brd2 Brd3 Brd4 Brd7 Brd8 Brdt Brf1 Brip1 Brix1 Brme1 Brms1l Brox Brpf1 Brpf3 Brsk2 Brwd1 Btbd1 Btbd10 Btbd18
Btbd2 Btbd3 Btbd6 Btbd7 Btbd8 Btc Btf3 Btf3l4 Btrc Bub1 Bud13 Bud23 Bud31 Bysl C1d C1qbp C2 C2cd2l C2cd5 Ca7 Cab39 Cab39l Cacna1h Cacna2d1 Cacnb3
Cacng2 Cacng3 Cacul1 Cacybp Cad Cadm2 Cadps2 Cage1 Calm1 Calm2 Calm3 Camk1d Camk2n2 Camkmt Camkv Camsap1 Camsap2 Camsap3 Camta1 Capn15 Caprin1 Caprin2 Capsl Capstert Capza1
Capza2 Carf Carm1 Cars2 Cartpt Casc3 Casd1 Cask Casp2 Casp3 Casp7 Casp8ap2 Casq2 Casz1 Catsper2 Cbfb Cbll1 Cbx1 Cbx5 Cbx7 Cbx8 Cby1 Cc2d1a Cc2d1b Ccdc116
Ccdc122 Ccdc124 Ccdc126 Ccdc127 Ccdc138 Ccdc146 Ccdc157 Ccdc158 Ccdc172 Ccdc174 Ccdc25 Ccdc34 Ccdc43 Ccdc47 Ccdc50 Ccdc57 Ccdc59 Ccdc6 Ccdc77 Ccdc82 Ccdc88a Ccdc88c Ccdc9 Ccdc92 Ccdc92b
Cchcr1 Ccl25 Ccna2 Ccnb3 Ccnc Ccne1 Ccne2 Ccnf Ccng2 Ccni Ccnk Ccnl2 Ccno Ccnt1 Ccnyl1 Ccp110 Ccr1l1 Cct3 Cct7 Cd164 Cd2ap Cd300e Cd320 Cd36 Cd47
Cd55 Cdc14b Cdc20 Cdc25a Cdc27 Cdc34 Cdc37l1 Cdc40 Cdc42 Cdc42bpa Cdc42bpb Cdc42bpg Cdc42ep3 Cdc42se1 Cdc42se2 Cdc45 Cdc50b Cdc6 Cdc7 Cdca2 Cdca4 Cdca5 Cdh2 Cdh7 Cdip1
Cdipt Cdiptos Cdk11b Cdk12 Cdk13 Cdk16 Cdk20 Cdk2ap2 Cdk5r1 Cdk5rap2 Cdk6 Cdk8 Cdk9 Cdkl2 Cdkl3 Cdkn2a Cdkn2aip Cdkn2c Cdkn2d Cdkn3 Cdon Cdv3 Cdx1 Cebpg Cecr2
Celf1 Celf2 Celf5 Celf6 Celsr3 Cenpf Cenpi Cenpk Cenpn Cenps Cenpv Cenpw Cep104 Cep112 Cep120 Cep126 Cep135 Cep162 Cep170 Cep192 Cep20 Cep250 Cep290 Cep350 Cep41
Cep55 Cep63 Cep68 Cep76 Cep78 Cep83 Cep85 Cep95 Cept1 Cers2 Cers5 Cetn4 Cfap184 Cfap20 Cfap210 Cfap263 Cfap36 Cfap410 Cfap61 Cfap69 Cfap97 Cfl2 Cftr Cggbp1 Cgrrf1
Champ1 Chchd2 Chchd6 Chchd7 Chd1l Chd8 Cherp Chfr Chic1 Chic2 Chid1 Chka Chmp1a Chmp1b2 Chmp3 Chmp4b Chmp4c Chmp5 Chmp6 Chmp7 Chn1 Chordc1 Chp1 Chrac1 Chsy1
Chtop Chuk Ciao1 Ciao3 Ciapin1 Ciart Cibar1 Cic Cilk1 Cimip4 Cinp Cip2a Cirbp Cirsr Cisd1 Cisd2 Cish Cited1 Ckap2l Ckap5 Cks1b Cks1brt Clasp1 Clcn2 Clcn5
Clcn6 Cldn12 Cldnd1 Clgn Clhc1 Clic4 Clk4 Clock Clpb Clptm1 Clptm1l Clpx Clspn Clstn1 Cltc Cluh Cmc1 Cmc2 Cmpk1 Cmss1 Cmtm6 Cmtr1 Cmtr2 CN725425 Cnn3
Cnnm2 Cnnm3 Cnot11 Cnot2 Cnot4 Cnot6l Cnot7 Cnot9 Cnppd1 Cnpy3 Cnpy4 Cnst Cntln Cntnap2 Cntrl Cntrob Coa4 Coa7 Coa8 Cog3 Cog6 Cog7 Coil Col15a1 Commd1
Commd10 Commd1b Commd2 Commd3 Cop1 Copa Copb1 Cope Copg1 Cops3 Cops6 Cops7a Cops7b Cops8 Coq2 Coq3 Coq8a Coq9 Coro1c Coro6 Cox10 Cox11 Cox14 Cox15 Cox18
Cox20 Cox4i1 Cox5a Cox5b Cox5b-ps Cox6c Coxfa4 Coxfa4l3 Cpd Cpeb1 Cpeb2 Cpeb3 Cpeb4 Cplane1 Cpne3 Cpne4 Cpne8 Cpne9 Cpped1 Cpsf2 Cpsf4 Cpsf6 Cpt2 Crat Crb3
Crbn Crcp Crebl2 Crebrf Crebzf Creld2 Crem Crip2 Cript Crk Crkl Crlf2 Crlf3 Crls1 Crnkl1 Crtc1 Crtc2 Cry2 Crybg1 Crygn Cryz Cryzl1 Csde1 Cse1l Csgalnact2
Csk Csnk1a1 Csnk1e Csnk1g1 Cspp1 Cstf2 Cstf3 Cstl1 Ctbp1 Ctcf Ctcfl Ctdnep1 Ctdsp1 Ctdsp2 Ctdspl Ctdspl2 Ctnna1 Ctnna2 Ctnna3 Ctnnb1 Ctnnbip1 Ctnnbl1 Cttnbp2 Ctu2 Cubn
Cul1 Cul3 Cul4a Cul4b Cul5 Cuta Cutc Cux1 Cwc15 Cwc22 Cwf19l1 Cxxc1 Cyb561 Cyb561d1 Cyb5r3 Cyb5r4 Cycs Cyld Cyp19a1 Cyp2c38 Cyp2c66 Cyp39a1 Cyrib Cystm1 Cyth2
Czib D3Ertd751e D430041D05Rik D5Ertd579e D930048N14Rik Dab2ip Dag1 Dap3 Dapk2 Daxx Dazap2 Dazl Dbf4 Dbil5 Dbn1 Dbp Dbt Dcaf10 Dcaf13 Dcaf15 Dcaf17 Dcaf5 Dcaf6 Dcbld2 Dck
Dclk2 Dclre1a Dcp1a Dcp2 Dcph1 Dcps Dcst1 Dctn1 Dctn5 Dcun1d1 Dcun1d2 Ddb1 Ddb2 Ddhd1 Ddhd2 Ddi2 Ddit3 Ddit4l Ddx11 Ddx19a Ddx20 Ddx24 Ddx25 Ddx31 Ddx39b
Ddx4 Ddx41 Ddx42 Ddx43 Ddx49 Ddx50 Ddx51 Ddx59 Ddx6 Dedd Degs2 Dek Dennd11 Dennd1a Dennd2c Dennd3 Dennd4b Dennd5a Dennd5b Dennd6b Derl2 Derl3 Desi1 Desi2 Dexi
Dffb Dgat1 Dgcr2 Dgcr8 Dgkd Dgkz Dguok Dhps Dhrs1 Dhrs13 Dhx29 Dhx32 Dhx34 Dhx35 Dhx37 Dhx40 Dhx8 Dhx9 Diablo Diaph1 Dimt1 Dip2a Dip2c Dipk1a Dipk2a
Dis3l Dis3l2 Disc1 Disp2 Disp3 Dixdc1 Dlg1 Dlg3 Dlgap3 Dlk1 Dll4 Dmc1 Dmrt1 Dmrta2 Dmrtc2 Dmxl1 Dna2 Dnaaf19 Dnai1 Dnai4 Dnaja1 Dnaja2 Dnaja3 Dnajb1 Dnajb11
Dnajb13 Dnajb14 Dnajb3 Dnajb4 Dnajb9 Dnajc1 Dnajc11 Dnajc15 Dnajc16 Dnajc17 Dnajc19 Dnajc2 Dnajc25 Dnajc30 Dnajc5b Dnajc7 Dnajc9 Dnal1 Dnmt1 Dnmt3a Dnpep Dock3 Dock5 Dok6 Dop1a
Dot1l Dpep3 Dpf1 Dpf2 Dph5 Dph6 Dpm2 Dpy19l3 Dpy30 Dpysl2 Dram1 Dram2 Drc1 Drc3 Drc8 Drd2 Drg1 Drosha Dsel Dsg1c Dtd1 Dtl Dtnb Dtnbp1 Dtwd1
Dtwd2 Dus1l Dus2 Dus3l Dusp1 Dusp14 Dusp18 Dusp22 Dvl1 Dync1li1 Dynll2 Dyrk1a Dyrk1b Dzank1 E2f1 E2f3 E2f4 E2f5 E2f6 E2f7 E2f8 E4f1 Eaf2 Eapp Ears2
Ebag9 Echdc1 Ecpas Ecsit Ect2 Eda Edem3 Eea1 Eed Eef1a1 Eef1akmt2 Eef1g Eefsec Eeig1 Eeig2 Efcab14 Efhc1 Eftud2 Egf Egln2 Ehbp1 Ehd1 Ehmt1 Ehmt2 Eid2
Eid2b Eif1a Eif1ad Eif1b Eif2a Eif2ak1 Eif2b1 Eif2b3 Eif2b4 Eif2b5 Eif2s1 Eif2s3x Eif2s3y Eif3d Eif3e Eif3h Eif3j1 Eif3l Eif4a1 Eif4e2 Eif4enif1 Eif4g2 Eif4h Eif5 Eif5a
Eif5b Elac1 Elavl2 Elf1 Elf2 Elk4 Ell Elmod2 Elof1 Elovl2 Elovl7 Elp1 Elp3 Elp4 Elp5 Emc10 Emc2 Emc3 Emc7 Emc8 Emd Eme2 Emg1 Eml1 Eml6
Emp3 Emsy Enah Endov Enoph1 Enpp4 Entpd5 Entrep3 Ep300 Ep400 Epb41 Epb41l4b Epb41l5 Epc1 Epg5 Epm2aip1 Epo Eps15 Epyc Erbin Erc1 Ercc6l2 Erfe Eri2 Erlin1
Erlin2 Ermp1 Ern1 Ero1a Ero1b Erp29 Erp44 Errfi1 Esco1 Esco2 Esf1 Esp15 Esrra Esyt2 Etf1 Etfa Etnk1 Ets2 Evi5 Evi5l Ewsr1 Exd1 Exd2 Exo1 Exoc2
Exoc5 Exoc6b Exoc7 Exosc1 Exosc10 Exosc2 Exosc3 Exosc5 Exosc7 Exosc8 Extl2 Extl3 Ezh2 F8a Fa2h Faap100 Faf1 Fam114a2 Fam117b Fam120a Fam120c Fam133b Fam135a Fam163b Fam168a
Fam169a Fam171a1 Fam171a2 Fam178b Fam193a Fam199x Fam204a Fam216a Fam219a Fam222a Fam227a Fam227b Fam228b Fam229b Fam241a Fam24a Fam3c Fam53c Fam72a Fam8a1 Fam90a1b Fam91a1 Fam98b Fam98c Fan1
Fancc Fancd2 Fance Fancf Fancg Fancl Fank1 Far1 Farp2 Fars2 Fastk Fastkd3 Fastkd5 Fbll1 Fbn2 Fbxl16 Fbxl17 Fbxl20 Fbxl3 Fbxl5 Fbxo21 Fbxo24 Fbxo30 Fbxo31 Fbxo34
Fbxo36 Fbxo42 Fbxo47 Fbxo5 Fbxo7 Fbxo9 Fbxw11 Fbxw7 Fbxw9 Fcf1 Fcgr2b Fchsd2 Fdx1 Fem1b Fermt2 Ferry3 Ffar4 Fgd6 Fgf11 Fgf16 Fgfr1op2 Fgfr2 Fgfr3 Fgfrl1 Fhip1b
Fhl4 Fhod1 Fibin Ficd Fig4 Figla Fignl1 Fip1l1 Fitm2 Fkbp15 Fkbp1a Fkbp5 Fkbp8 Fkbp9 Flot1 Flot2 Fmc1 Fmn2 Fmnl2 Fmnl3 Fmr1 Fmr1nb Fn1 Fnbp1l Fndc3a
Fndc3b Fnip1 Fntb Focad Folr1 Fos Fosb Foxa2 Foxa3 Foxc1 Foxd1 Foxj1 Foxj2 Foxj3 Foxk1 Foxk2 Foxred1 Fpgs Fpgt Fpr-rs3 Fra10ac1 Frg1 Frg2f1 Fsip1 Fstl5
Fto Fubp1 Fubp3 Furin Fxr2 Fzd1 Fzd3 Fzd4 Fzd7 Fzr1 G2e3 G3bp1 G3bp2 G530012D18Rik G6pc2 G6pc3 Gab2 Gabarapl2 Gabbr1 Gabpa Gabpb1 Gabpb2 Gad1 Galc Gale
Galnt11 Galnt2 Galnt4 Galnt5 Gan Gapvd1 Gar1 Garem1 Garnl3 Garre1 Gars1 Gart Gas2 Gatad1 Gatad2b Gatc Gatd1 Gbp8 Gca Gcdh Gclc Gclm Gcn1 Gde1 Gdpd1
Gdpd4 Gemin4 Gemin5 Gemin7 Gen1 Get1 Get4 Gfer Gfod2 Gfpt1 Gga3 Ggact Ggnbp2 Ggps1 Ggt7 Ghrh Gid4 Gin1 Gins1 Gins2 Gins3 Gins4 Gipc1 Git2 Gjb1
Gjc1 Gkap1 Glb1l Glcci1 Glce Gli2 Gli3 Glis1 Glis2 Glra1 Gls Glt28d2 Gltp Glud1 Glul Glyr1 Gm10190 Gm10644 Gm10715 Gm10717 Gm10718 Gm10719 Gm10720 Gm10722 Gm10840
Gm10941 Gm11168 Gm14151 Gm20390 Gm20503 Gm20517 Gm20518 Gm20715 Gm21738 Gm21992 Gm27021 Gm27029 Gm28047 Gm28778 Gm29427 Gm29609 Gm3625 Gm37240 Gm42878 Gm43720 Gm49486 Gm5113 Gm5447 Gm5464 Gm5617
Gm773 Gm973 Gm9776 Gm9918 Gmcl1 Gmds Gmeb1 Gmeb2 Gmfb Gmfg Gmnn Gna12 Gnao1 Gnaq Gnas Gnaz Gnb1 Gnb1l Gnb2 Gnb4 Gng5 Gnl1 Gnl2 Gnpda2 Gnpnat1
Gnptab Gnptg Gnrh1 Gns Golga1 Golga4 Golga5 Golim4 Golm2 Golph3 Gorab Gorasp2 Gosr2 Gpaa1 Gpat2 Gpatch11 Gpatch8 Gpbp1 Gpbp1l1 Gpc1 Gpc2 Gpcpd1 Gphn Gphr Gpn3
Gpr137 Gpr137c Gpr158 Gpr176 Gpr19 Gpr27 Gpr34 Gpr63 Gpr68 Gpr75 Gprasp3 Gps2 Gpsm2 Gramd2b Grb10 Grb2 Grcc10 Greb1l Grhl3 Grk4 Grk5 Grm7 Grpel2 Grsf1 Gsc2
Gsk3b Gspt1 Gspt2 Gss Gstz1 Gtf2a1 Gtf2b Gtf2e2 Gtf2f2 Gtf2h1 Gtf2h2 Gtf2h3 Gtf2h5 Gtf3a Gtf3c1 Gtf3c2 Gtf3c3 Gtf3c4 Gtpbp4 Gtpbp8 Gucd1 Guf1 Gxylt1 Gzmb H1f10
H1f2 H2-K1 H2ac1 H2ac25 H2ax H2az2 H2bc7 H2bw2 H3-3a H3c1 H4c1 Hacd2 Hace1 Hadha Hadhb Harbi1 Hat1 Haus2 Haus3 Haus4 Haus5 Haus6 Haus8 Hbp1 Hccs
Hcfc2 Hcn1 Hcn2 Hcn3 Hdac1 Hdac4 Hdgf Hdgfl3 Hdhd2 Hdhd5 Heatr1 Heatr3 Heatr5b Heatr6 Hectd2 Hectd3 Hells Helq Henmt1 Herc2 Herc3 Herc4 Herpud1 Herpud2 Hes1
Hexd Hexim2 Hfm1 Hgd Hgs Hhat Hibadh Hic1 Hic2 Hif1a Hilpda Hint1 Hint3 Hipk1 Hipk2 Hipk3 Hira Hirip3 Hivep3 Hjurp Hlcs Hlf Hltf Hmces Hmg20a
Hmgb1 Hmgb2 Hmgb3 Hmgcs1 Hmgn1 Hmgn2 Hmgxb3 Hmx1 Hnrnpa1 Hnrnpa2b1 Hnrnpa3 Hnrnpc Hnrnpd Hnrnpdl Hnrnpf Hnrnph1 Hnrnph3 Hnrnpk Hnrnpl Hnrnpll Hnrnpm Hnrnpr Hnrnpul1 Homer1 Homer3
Hook1 Hook2 Hook3 Hormad1 Hormad2 Hoxa9 Hoxd8 Hp1bp3 Hpca Hprt1 Hps1 Hps5 Hps6 Hras Hrh3 Hs2st1 Hs3st1 Hs3st2 Hsd17b12 Hsd17b3 Hsf2 Hsf2bp Hsp90aa1 Hspa2 Hspa4l
Hspa8 Hspa9 Hspd1 Hspe1 Hsph1 Htatsf1 Htra2 Hus1 Hus1b Huwe1 Hykk Iba57 Ica1l Ice1 Ice2 Icmt Idh1 Idh3a Idh3b Ier3ip1 Ifih1 Ifitm2 Ifnar1 Ift122 Ift140
Ift20 Ift25 Ift38 Ift46 Ift52 Ift74 Ift80 Ift81 Ift88 Igf2 Igf2bp3 Igfbp2 Igkv12-38 Igkv12-46 Igkv3-7 Igkv4-92 Igkv8-21 Iigp1c Ikbip Ikbkg Ikzf3 Ikzf5 Il1rap Il31 Il3ra
Il4i1 Il6ra Il6st Il9 Ilkap Immp1l Inafm2 Inca1 Ing2 Ing3 Ing5 Ino80 Ino80d Ino80e Inpp5d Inppl1 Insig2 Ints1 Ints10 Ints13 Ints2 Ints4 Ints5 Ints6 Ints7
Ints8 Invs Ip6k2 Ipo11 Ipo13 Ipo5 Ipo7 Ipo8 Ipo9 Ipp Ippk Iqcg Iqch Iqgap2 Irag1 Irak1 Irak2 Irf2bp1 Irf2bpl Irs2 Isca1 Iscu Ism2 Itch Itfg1
Itfg2 Itga6 Itgav Itgb1 Itgb3bp Itgb4 Itih2 Itln1 Itm2c Itpa Itpk1 Itpkc Itprid2 Itprip Itsn1 Itsn2 Ivd Ivns1abp Jade1 Jade3 Jak1 Jak2 Jarid2 Jazf1 Jmjd1c
Jmjd4 Jmjd6 Jmy Jrk Jtb Jun Kansl1 Kansl1l Kansl2 Kansl3 Kat14 Katna1 Katnal1 Katnip Kbtbd12 Kbtbd3 Kbtbd4 Kbtbd6 Kbtbd7 Kbtbd8 Kcnh4 Kcnj11 Kctd10 Kctd12 Kctd13
Kctd15 Kctd19 Kctd2 Kctd20 Kctd3 Kctd5 Kctd6 Kctd8 Kctd9 Kdm1a Kdm2b Kdm3a Kdm3b Kdm4b Kdm4d Kdm5a Kdm5c Keap1 Khdc4 Khdrbs1 Khk Khsrp Kiaa0100 Kif13a Kif13b
Kif15 Kif16b Kif18b Kif1b Kif1c Kif20a Kif20b Kif23 Kif24 Kif3a Kif3c Kif5b Kif7 Kif9 Kifap3 Kifbp Kifc1 Kifc5b Kin Kit Kiz Klc2 Klc3 Klf11 Klf13
Klf16 Klf4 Klhdc2 Klhdc4 Klhl11 Klhl15 Klhl18 Klhl20 Klhl28 Klhl7 Klhl8 Klhl9 Kmt2b Kmt2d Kmt2e Kmt5a Kmt5b Kmt5c Knl1 Kntc1 Kpna1 Kpna2 Kpna3 Kpna4 Kpna6
Kras Krcc1 Kremen1 Krt7 Krtap10-34 Krtap4-7 Krtcap3 Ktn1 Kxd1 Kyat1 L3mbtl2 Lacc1 Lactb Lair1 Lamb2 Lamtor1 Lamtor2 Lancl2 Lancl3 Lap3 Larp1b Larp4 Larp4b Larp7 Lars1
Lats1 Lbr Lclat1 Lcmt2 Lcorl Ldah Ldb1 Ldha Ldlrap1 Lekr1 Lemd3 Leng8 Leprot Letm2 Letmd1 Lgals8 Lgals9 Lias Lig1 Lig4 Limd2 Limk2 Lin28a Lin37 Lin54
Lin9 Lipe Lipk Litaf Lmbr1 Lmbr1l Lmbrd1 Lmbrd2 Lmln Lmna Lmo7 Lmtk3 Lnpk Lnx2 Loxl4 Lpcat3 Lpgat1 Lpin2 Lrba Lrch2 Lrch3 Lrch4 Lrif1 Lrig2 Lrp1
Lrp12 Lrr1 Lrrc1 Lrrc14 Lrrc20 Lrrc27 Lrrc36 Lrrc4 Lrrc40 Lrrc42 Lrrc46 Lrrc47 Lrrc49 Lrrc56 Lrrc57 Lrrc58 Lrrc75a Lrrc8a Lrrfip2 Lrriq3 Lsm1 Lsm11 Lsm14a Lsm14b Lsm6
Lss Lta4h Ltbp4 Ltv1 Luc7l Luc7l2 Luzp1 Ly6k Ly75 Lypd4 Lypd6 Lyplal1 Lyrm2 Lyrm4 Lyrm7 Lyrm9 Lyset Lysmd1 Lysmd2 Lyst Lztfl1 Lztr1 Lzts2 M1ap Macf1
Maco1 Macrod2 Mad1l1 Mad2l1 Mad2l2 Madd Mael Maf1 Mafa Magea10 Mageb3 Magi1 Magi3 Majin Mak16 Malsu1 Malt1 Maml1 Man1a2 Man2a1 Man2c1 Manba Manf Map1a Map2k1
Map2k4 Map2k7 Map3k10 Map3k15 Map3k2 Map3k3 Map3k4 Map3k5 Map3k7 Map3k8 Map4k2 Map4k3 Map7 Map7d2 Mapda Mapk14 Mapk6 Mapk7 Mapk8 Mapk8ip1 Mapk8ip2 Mapk8ip3 Mapk9 Mapkapk2 Mapkapk5
Mapkbp1 Mapre1 Mapt Marchf3 Marchf5 Marchf6 Marchf8 Marcksl1 Mark1 Mark2 Mark3 Mars1 Maskbp3 Mast2 Mastl Mat2a Matr3 Mau2 Mbd4 Mbd5 Mbl2 Mbnl1 Mbnl3 Mboat2 Mboat7
Mbtd1 Mbtps2 Mcee Mcf2l Mcidas Mcl1 Mcm3 Mcm4 Mcm6 Mcm7 Mcmbp Mcmdc2 Mcoln1 Mcoln3 Mcph1 Mcpt1 Mcts2 Mdc1 Mdk Mdm2 Mdm4 Meaf6 Mecp2 Mecr Med11
Med13 Med13l Med17 Med18 Med20 Med24 Med29 Med31 Med6 Med7 Med9 Mef2a Megf8 Megf9 Mei1 Mei4 Meig1 Meiob Meioc Meiosin Mepce Mesd Mest Metap1d Mettl14
Mettl15 Mettl22 Mettl23 Mettl25 Mettl25b Mettl4 Mettl9 Mex3c Mfap1a Mfap1b Mfap3 Mfn2 Mfrp Mfsd11 Mfsd8 Mga Mgat1 Mgat2 Mgat4b Mgat5b Mgll Mgme1 Mia2 Mib1 Micall1
Micos10 Micu2 Mier1 Mier2 Mier3 Mims1 Mindy2 Mink1 Mios Mipep Mipol1 Mis12 Mis18bp1 Mkln1 Mknk2 Mkrn1 Mkrn2 Mlh1 Mllt10 Mllt11 Mllt3 Mllt6 Mlxip Mmaa Mmab
Mmadhc Mmgt1 Mmgt2 Mmp17 Mms22l Mmut Mnd1 Mnt Moap1 Mob1b Mob4 Mok Morc2a Morc3 Mov10l1 Mpc1 Mpc2 Mpdz Mphosph10 Mphosph8 Mphosph9 Mplkip Mprip Mpv17l Mpz
Mre11a Mreg Mrfap1 Mrgbp Mrm1 Mrpl1 Mrpl10 Mrpl13 Mrpl17 Mrpl18 Mrpl3 Mrpl32 Mrpl34 Mrpl35 Mrpl39 Mrpl40 Mrpl41 Mrpl43 Mrpl46 Mrpl48 Mrpl57 Mrpl58 Mrpl9 Mrps11 Mrps12

Transcription factor: Stra8 (stimulated by retinoic acid gene 8)
